Organism: Mus musculus
Source: MSigDB 2026.2.Mm, Mammalian Phenotype Ontology

Members (26):
Adcyap1, Aff4, Arid5b, Braf, Csf1, Cyp19a1, Ddo, Esr1, Grin1, Irs2, Kiss1r, Lepr, Lin28a, Nhlh2, Nkx3-1, Nos1, Npepps, Prlr, Safb, Slc12a2, Sp4, Sptbn4, Strbp, Tle5, Trp73,
Ube2q1

Gene list: MP_ABNORMAL_MATING_FREQUENCY
increased, reduced or absent attempt of sexual behavioral contact between an initiating organism and a receptive partner
Exact source: MP:0001377
